Organism: Bos taurus
Source: Gene Ontology annotations
Aspect: biological process
Evidence codes: IEA electronic annotation

Genes annotated directly (2):
- GRM5 (glutamate metabotropic receptor 5): involved in, IEA
- GRM1 (glutamate metabotropic receptor 1): involved in, IEA

GO term: phospholipase C-activating G protein-coupled glutamate receptor signaling pathway
A phospholipase C-activating G protein-coupled receptor signaling pathway initiated by glutamate binding to its receptor on the surface of a target cell, and ending with the regulation of a downstream cellular process, e.g. transcription.
Identifier: GO:0007206
Parent terms: is a phospholipase C-activating G protein-coupled receptor signaling pathway; is a G protein-coupled glutamate receptor signaling pathway
